Organism: Candidozyma auris
Source: Gene Ontology annotations
Aspect: molecular function
Evidence codes: IEA electronic annotation

Genes annotated directly (1):
- B9J08_002608: enables, IEA

Further genes annotated to more specific terms (105):
- B9J08_004178
- B9J08_003669
- B9J08_004769
- B9J08_002048
- B9J08_003189
- GPA2 (guanine nucleotide-binding protein subunit alpha)
- B9J08_004677
- B9J08_004776
- IRA2 (Ras GTPase activating protein IRA2)
- B9J08_003206
- CJI97_000582
- B9J08_002030
- CJI97_000066
- B9J08_000628
- B9J08_003626
- CJI97_002635
- CJI97_004097
- CJI97_000758
- B9J08_003624
- CJI97_003287
- B9J08_004791
- CJI97_005530
- B9J08_003589
- B9J08_000323
- CJI97_002365
- B9J08_001562
- B9J08_000722
- CJI97_004528
- B9J08_005377
- B9J08_003611
- CJI97_005454
- B9J08_002484
- B9J08_004714
- B9J08_000733
- B9J08_003216
- B9J08_003995
- B9J08_001783
- B9J08_001386
- B9J08_005250
- B9J08_004459
- CJI97_002144
- B9J08_001776
- B9J08_000353
- B9J08_001647
- CJI97_001512
- CJI97_005719
- B9J08_001636
- B9J08_004346
- CJI97_005323
- B9J08_000519
- B9J08_000094
- CJI97_000723
- CJI97_003380
- B9J08_003387
- B9J08_001959
- B9J08_000875
- B9J08_002672
- CJI97_000443
- B9J08_005113
- CJI97_002874
- B9J08_001847
- B9J08_005018
- B9J08_002088
- B9J08_003385
- CDC25
- CJI97_003889
- B9J08_003816
- B9J08_002623
- B9J08_004906
- B9J08_003856
- CJI97_002725
- CJI97_005019
- B9J08_003212
- B9J08_002150
- CJI97_004722
- CJI97_004737
- CJI97_003187
- B9J08_005310
- CJI97_001631
- B9J08_000060
- B9J08_004370
- B9J08_004762
- CJI97_001659
- B9J08_004549
- CJI97_001218
- CJI97_003460
- CNB1 (calcineurin regulatory subunit B)
- B9J08_003066
- B9J08_000269
- B9J08_001227
- B9J08_001094
- CJI97_002823
- B9J08_004818
- B9J08_000692
- B9J08_000372
- B9J08_003115
- B9J08_005357
- B9J08_001739
- B9J08_002155
- B9J08_004729
- B9J08_005447
- B9J08_004425
- BCY1 (cAMP-dependent protein kinase regulatory subunit BCY1)
- CJI97_003744
- B9J08_000587

GO term: molecular function regulator activity
A molecular function regulator regulates the activity of its target via non-covalent binding that does not result in covalent modification to the target. Examples of molecular function regulators include regulatory subunits of multimeric enzymes and channels. Mechanisms of regulation include allosteric changes in the target and competitive inhibition.
Identifier: GO:0098772
Synonyms: molecular function regulator
Parent terms: is a molecular_function
Child terms with annotated genes: enzyme regulator activity (82); signaling receptor regulator activity (3); molecular sensor activity (14); molecular function activator activity (44); molecular function inhibitor activity (11)
